pyrimidine deoxyribonucleoside monophosphate biosynthetic process
Mus musculus, Gene Ontology annotations

The chemical reactions and pathways resulting in the formation of pyrimidine deoxynucleoside monophosphate, a compound consisting of a pyrimidine base linked to a deoxyribose sugar esterified with phosphate on the sugar.

Identifier: GO:0009177
Synonyms: pyrimidine deoxyribonucleoside monophosphate anabolism; pyrimidine deoxyribonucleoside monophosphate biosynthesis; pyrimidine deoxyribonucleoside monophosphate formation; pyrimidine deoxyribonucleoside monophosphate synthesis
Parent terms: is a pyrimidine nucleoside monophosphate biosynthetic process; is a deoxyribonucleoside monophosphate biosynthetic process; is a pyrimidine deoxyribonucleoside monophosphate metabolic process
Child terms with annotated genes: dUMP biosynthetic process (2); dTMP biosynthetic process (10)
Aspect: biological process
Evidence codes: IEA electronic annotation

Genes annotated directly (1):
- Dut (deoxyuridine triphosphatase): involved in, IEA

Further genes annotated to more specific terms (9):
- Dctd (dCMP deaminase)
- Nme1 (NME/NM23 nucleoside diphosphate kinase 1)
- Nme2 (NME/NM23 nucleoside diphosphate kinase 2)
- Nme3 (NME/NM23 nucleoside diphosphate kinase 3)
- Rrm1 (ribonucleotide reductase M1)
- Rrm2 (ribonucleotide reductase M2)
- Shmt1 (serine hydroxymethyltransferase 1 (soluble))
- Tk1 (thymidine kinase 1)
- Tyms (thymidylate synthase)
